GO term: phosphotransferase activity, for other substituted phosphate groups
Species: Escherichia coli K-12
Database: Gene Ontology annotations
Description: Catalysis of the transfer of a substituted phosphate group, other than diphosphate or nucleotidyl residues, from one compound (donor) to a another (acceptor).
Identifier: GO:0016780
Parent terms: is a transferase activity, transferring phosphorus-containing groups
Child terms with annotated genes: cobalamin 5'-phosphate synthase activity (1); holo-[acyl-carrier-protein] synthase activity (4); phosphatidylglycerol-membrane-oligosaccharide glycerophosphotransferase activity (1); phospho-N-acetylmuramoyl-pentapeptide-transferase activity (2); CDP-alcohol phosphatidyltransferase activity (2); phosphatidyltransferase activity (3); UDP-N-acetylglucosamine-undecaprenyl-phosphate N-acetylglucosaminephosphotransferase activity (1); phosphatidylethanolamine:Kdo2-lipid A phosphoethanolamine transferase activity (1); triphosphoribosyl-dephospho-CoA synthase activity (1); adenosylcobinamide-GDP ribazoletransferase activity (1); UDP-N-acetylmuramoyl-L-alanyl-D-glutamyl-meso-2,6-diaminopimelyl-D-alanyl-D-alanine:undecaprenyl-phosphate transferase activity (1); alpha-D-ribose 1-methylphosphonate 5-triphosphate synthase activity (4); undecaprenyl-phosphate glucose phosphotransferase activity (1)
Aspect: molecular function
Evidence codes: IBA biological aspect of ancestor; IDA direct assay; IEA electronic annotation

Genes annotated directly (1):
- wecA (UDP-N-acetylglucosamine--undecaprenyl-phosphate N-acetylglucosaminephosphotransferase): enables, IDA PMID:11700352; IDA PMID:17237164; IEA; IBA

Genes annotated directly: enables, IEA (9):
- entD (phosphopantetheinyl transferase EntD)
- ynbA (CDP-alcohol phosphatidyltransferase domain-containing protein YnbA)
- clsB (cardiolipin synthase B)
- arnC (undecaprenyl-phosphate 4-deoxy-4-formamido-L-arabinose transferase)
- clsC (cardiolipin synthase C)
- pgsA (CDP-diacylglycerol--glycerol-3-phosphate 3-phosphatidyltransferase)
- ynjF (CDP-alcohol phosphatidyltransferase domain-containing protein YnjF)
- mraY (phospho-N-acetylmuramoyl-pentapeptide-transferase)
- clsA (cardiolipin synthase A)

Further genes annotated to more specific terms (13):
- acpS (holo-)
- acpT (holo-)
- citG (triphosphoribosyl-dephospho-CoA synthase)
- cobS (cobalamin 5'-phosphate synthase)
- eptB (phosphoethanolamine transferase EptB)
- opgB (phosphoglycerol transferase I)
- phnG (carbon-phosphorus lyase core complex subunit PhnG)
- phnH (carbon-phosphorus lyase core complex subunit PhnH)
- phnI (carbon-phosphorus lyase core complex subunit PhnI)
- phnL (carbon-phosphorus lyase ATP-binding protein PhnL)
- pssA (phosphatidylserine synthase)
- wcaJ (UDP-glucose:undecaprenyl-phosphate glucose-1-phosphate transferase)
- yieE (putative phosphopantetheinyl transferase)
